LINGO1-AS1
Homo sapiens, Enrichr library lncHUB lncRNA Co-Expression

Set type: genes whose expression correlates most with the named gene across public RNA-seq samples
Resource: https://amp.pharm.mssm.edu/lnchub/

Genes (100):
APBA2, APC2, ASIC1, ASIC4, ATAT1, BAALC, BCAN, C12orf76, CACNG7, CASTOR3P, CLASP2, CMTM5, CRMP1, CTNND2, DISP3, DNAJC18, DNER, DPYSL4, DSCAM, DSCAML1, ELAVL3, FAM181B, FXYD6, GALNT13, GDAP1L1,
GDI1, GPM6A, GPR162, GPR173, GPSM1, GRIA3, GRIA4, GRIK2, GRIK4, KLRC3, LHFPL3, LHFPL4, LINGO1, LRRC3B, LRRTM2, MAP2, MAPT, MIR9-1HG, MTSS2, NCAM1, NEU4, NIM1K, NLGN2, NLGN3, NOVA1,
NRXN2, OLIG1, OLIG2, PCDHGA1, PCDHGA10, PCDHGA11, PCDHGA12, PCDHGA2, PCDHGA3, PCDHGA4, PCDHGA5, PCDHGA6, PCDHGA7, PCDHGA8, PCDHGA9, PCDHGB1, PCDHGB2, PCDHGB3, PCDHGB4, PCDHGB5, PCDHGB6, PCDHGB7, PCDHGC3, PCDHGC4, PCDHGC5,
PEA15, PHLPP1, PHYHIPL, PURG, PWWP3A, RFTN2, RND2, SCD5, SEPTIN3, SHD, SHISA7, SLAIN1, SMIM45, SOX8, SYT11, THRA, TMEM132B, TMPRSS5, TNR, TRIM9, TSC22D4, ZCCHC24, ZDHHC22, ZNF843, ZNF853
